Organism: Homo sapiens
Source: Enrichr library Cancer Cell Line Encyclopedia
Set type: genes highly expressed in a cancer cell line relative to other lines
Resource: https://portals.broadinstitute.org/ccle/home

Genes (88):
SLC2A9, PAX9, XRRA1, PSCA, TSKU, PKP1, CLCA2, CKM, IL36RN, RASSF9, CYSRT1, RAPGEF3, KRABD1, PADI3, ANKRD2, PHYHD1, SCGB1A1, GBP6, SLC39A2, EXOC3L4, ZNF503-AS1, KLK5, LY6D, KRT6C, C2CD3,
SYT8, FYB1, SOHLH1, M1AP, COL17A1, H1-1, GIPC2, TNNI2, POLD3, MAB21L3, KRT4, GPRIN2, SMC6, BNC1, LOC100289251, KCP, LOC643650, DUOX1, CALML5, PIK3C2G, SERPINB13, SACK1C, ST6GALNAC1, HLA-G, CCDC190,
WNT10A, KRT6A, BTBD16, USH1G, MGAT5B, SOX15, SLC25A18, MORN3, KRT6B, ITGB4, CYP26A1, ACER3, ADGRF4, ZNF488, SYNGR4, TMPRSS11E, CCN6, P2RY2, KRT14, KLK10, GJB5, DSG3, DLK2, TDRD5, SHOC1,
FAT2, KRT13, KHDC1L, HES5, IRX4, NTN1, KRT5, EPHA6, A2ML1, UPK1B, FOXE1, LOC100506119, CALML3

Set: TE15 OESOPHAGUS
